Disease: cannabis abuse
Species: Caenorhabditis elegans
Database: Alliance of Genome Resources disease annotations
Description: A substance abuse that involves the recurring use of cannabis despite negative consequences.
Identifier: DOID:9505
Synonyms: cannabis related disorder; cannabis use disorder; hashish abuse; marihuana abuse; marijuana abuse
Parent terms: is a substance abuse
Evidence codes: IEA electronic annotation

Associated genes (9):
- glr-2 (Glutamate receptor 2): implicated via orthology, IEA based on Gria2 (Rno)
- ace-1 (Acetylcholinesterase 1): marker via orthology, IEA based on BCHE (Hsa)
- ocr-4 (Ion transport domain-containing protein): implicated via orthology, IEA based on TRPV1 (Hsa)
- osm-9 (Ion transport domain-containing protein): implicated via orthology, IEA based on TRPV1 (Hsa)
- ace-2 (Carboxylic ester hydrolase): marker via orthology, IEA based on BCHE (Hsa)
- ocr-1 (ANK_REP_REGION domain-containing protein;Ion transport domain-containing protein): implicated via orthology, IEA based on TRPV1 (Hsa)
- glr-3 (Glutamate receptor ionotropic, kainate glr-3): implicated via orthology, IEA based on Gria2 (Rno)
- glr-1 (Glutamate receptor 1): implicated via orthology, IEA based on Gria2 (Rno)
- nmr-2 (Ionotropic glutamate receptor C-terminal domain-containing protein;PBPe domain-containing protein): implicated via orthology, IEA based on Grin2b (Rno)
